Compound: PD070146
Species: Homo sapiens
Database: Probes & Drugs

Targets (8):
- MAPT (microtubule associated protein tau): biochemical pActivity 4.47
- TGR: biochemical pActivity 4.5
- LMNA (lamin A/C): biochemical pActivity 6.2
- ALDH1A1 (aldehyde dehydrogenase 1 family member A1): biochemical pActivity 5.0
- GAA (alpha glucosidase): biochemical pActivity 4.3
- RORC (RAR related orphan receptor C): biochemical pActivity 5.0
- L3MBTL1 (L3MBTL histone methyl-lysine binding protein 1): biochemical pActivity 4.4
- NAMPT (nicotinamide phosphoribosyltransferase): biochemical pActivity 8.07; cellular pActivity 8.15
